Gene set: PMC10534279__F3
Species: Homo sapiens
Database: Harmonizome dataset PFOCR Pathway Figure Associations 2024
Description: Growth differentiation factor 15 in cancer cachexia (Review) (Pathway Figure Optical Character Recognition, )
Study: PMC10534279
Link: https://pfocr.wikipathways.org/figures/PMC10534279__F3.html
Set type: pathway
Association: protein-pathway associations extracted from figures in published literature
Measurement: association by literature curation

Genes (10):
ERBB2 GDF15 GFRAL MTOR RET SMAD1 SMAD2 SMAD3 SMAD4 SMAD5
